# Cancer Stem Cell Undefined Mouse

Organism: Mus musculus
Source: Enrichr library CellMarker 2024
Set type: marker genes of a cell type
Resource: http://bio-bigdata.hrbmu.edu.cn/CellMarker/

Genes (11):
Fut4 Itgb1 Itgb3 Klf4 Mki67 Nanog Pou5f1 Prom1 Sox2 Tac1 Thy1
